# N-acetylaspartate deficiency

Organism: Homo sapiens
Source: GenCC gene-disease validity submissions

Genes (1):
- ASPNAT (aspartate N-acetyltransferase): limited (autosomal recessive, ClinGen) PMID:17626222 PMID:19807691; limited (unknown, Labcorp Genetics (formerly Invitae)) PMID:11310630 PMID:15328569; limited (autosomal recessive, PanelApp Australia) PMID:11310630 PMID:19807691

Identifier: MONDO:0013549
